Organism: Homo sapiens
Source: Harmonizome dataset GO Molecular Function Annotations 2015
Set type: molecular function

Genes (14):
APOA1 APOA2 APOA5 APOC1 CETP CHMP2A ESYT2 GPR119 GPR12 JCHAIN NF1 PCTP SERPINA5 SESTD1

Set: phosphatidylcholine binding
Interacting selectively and non-covalently with phosphatidylcholine, a class of glycophospholipids in which a phosphatidyl group is esterified to the hydroxyl group of choline. (Gene Ontology, GO_0031210)
Link: http://amigo.geneontology.org/amigo/term/GO:0031210
